adenylate cyclase inhibiting G protein-coupled glutamate receptor activity
Danio rerio, Gene Ontology annotations

Combining with glutamate and transmitting the signal across the membrane by activating the alpha-subunit of an associated heterotrimeric G-protein complex to inhibit downstream adenylate cyclase activity.

Identifier: GO:0001640
Synonyms: adenylyl cyclase inhibiting metabotropic glutamate receptor activity
Parent terms: is a G protein-coupled glutamate receptor activity
Child terms with annotated genes: group II metabotropic glutamate receptor activity (1); group III metabotropic glutamate receptor activity (1)
Aspect: molecular function
Evidence codes: IBA biological aspect of ancestor

Genes annotated directly (2):
- grm1a (glutamate metabotropic receptor 1a): enables, IBA
- grm1b (glutamate metabotropic receptor 1b): enables, IBA

Further genes annotated to more specific terms (2):
- grm2a (glutamate metabotropic receptor 2a)
- grm6b (glutamate metabotropic receptor 6b)
